Organism: Homo sapiens
Source: KEA3, Cheng.PPI library
Content: binding partners compiled by Cheng and colleagues

Interacting proteins (13):
- ACVR1 (activin A receptor type 1)
- BMPR1B (bone morphogenetic protein receptor type 1B)
- CCND3 (cyclin D3)
- CCNY (cyclin Y)
- CDKN1A (cyclin dependent kinase inhibitor 1A)
- IGHA2 (immunoglobulin heavy constant alpha 2 (A2m marker))
- RB1 (RB transcriptional corepressor 1)
- SMURF1 (SMAD specific E3 ubiquitin protein ligase 1)
- TGFBR1 (transforming growth factor beta receptor 1)
- YWHAB (tyrosine 3-monooxygenase/tryptophan 5-monooxygenase activation protein beta)
- YWHAE (tyrosine 3-monooxygenase/tryptophan 5-monooxygenase activation protein epsilon)
- YWHAH (tyrosine 3-monooxygenase/tryptophan 5-monooxygenase activation protein eta)
- YWHAQ (tyrosine 3-monooxygenase/tryptophan 5-monooxygenase activation protein theta)

Kinase: CDK14 (cyclin dependent kinase 14)
